# SRF 21415370 CHIPSEQ HL1 MOUSE

Organism: Mus musculus (genes given as human orthologs)
Source: ChEA3, literature ChIP-seq library
Content: genes bound by the factor in one published ChIP-seq study

Putative targets (1142):
AARS2, ABCB10, ABCC5, ABCD4, ABCE1, ABCF3, ABHD11, ABHD14A, ABHD6, ABHD8, ABLIM1, ABR, ABRA, ACAD8, ACADSB, ACADVL, ACAP3, ACAT1, ACBD4, ACBD5, ACBD6, ACER3, ACIN1, ACP6, ACTC1,
ACTR3, ACTR6, ACTR8, ACYP2, ADAM15, ADAMTS10, ADAMTS5, ADCK1, ADD1, ADD2, ADORA1, ADPRHL1, ADSS2, AFF1, AFMID, AGA, AGER, AGTRAP, AHNAK, AIMP1, AIP, AK1, AK2, AKT2, ALAD,
ALDH4A1, ALDH9A1, ALG11, ALG14, ALMS1, ALS2, AMDHD2, AMPD2, ANAPC2, ANGEL2, ANKRD12, ANKS1A, ANXA5, AOX1, AP1M1, APAF1, APEX1, APH1B, APOBEC2, ARHGAP1, ARHGAP12, ARHGAP18, ARHGEF10, ARHGEF19, ARID5B,
ARL15, ARL4A, ARL6IP5, ARMC6, ARMC7, ASPSCR1, ASS1, ATF2, ATF4, ATF7, ATG5, ATG7, ATG9B, ATP10A, ATP10D, ATP5F1B, ATP5F1C, ATP5F1D, ATP5MF, ATP5PF, ATP6V0C, ATP6V0E1, ATP6V0E2, ATP6V1B2, ATP6V1E1,
AXL, B3GLCT, B3GNT2, B9D2, BABAM2, BAD, BAK1, BANF1, BAZ2A, BBS2, BBS9, BCAS2, BCKDHA, BCL2L12, BHLHE40, BICD1, BIRC6, BLOC1S2, BLOC1S3, BMAL1, BOLA3, BRD4, BRIP1, BSG, BST2,
BTBD10, BTD, BUB1B, BUD23, BUD31, BYSL, CAB39L, CAMLG, CAV1, CAV3, CBLL1, CBR4, CBX5, CCDC138, CCDC142, CCDC15, CCDC86, CCDC87, CCDC88C, CCDC97, CCNB2, CCNDBP1, CCNG2, CCNL1, CCRL2,
CCT2, CCT5, CCT6A, CCT6B, CD151, CD274, CD47, CDC25A, CDC6, CDCA8, CDK5RAP1, CDKN1B, CELF2, CEP63, CEP97, CHCHD2, CHCHD6, CHD9, CHEK1, CHURC1, CIAO1, CISD1, CITED2, CKMT2, CKS1B,
CLIC1, CLPTM1L, CLTA, CLU, CNPY2, COG5, COIL, COLEC12, COLGALT1, COMMD7, COMTD1, COPS4, COQ10B, COQ7, COQ9, COX4I1, COX6A2, CRBN, CRCP, CREB1, CREBL2, CREG1, CRIPT, CRY2, CRYAB,
CSAD, CSNK2B, CST6, CSTB, CSTF2T, CTDSPL2, CTSA, CTSF, CTTNBP2NL, CTU1, CUEDC2, CUTC, CYB561D1, CYFIP1, DAD1, DARS2, DBNDD2, DCAF11, DCAF13, DCTN6, DDX10, DDX17, DDX18, DDX19A, DDX42,
DDX5, DDX54, DDX59, DEF8, DENND2B, DENND4B, DEXI, DGKA, DHFR, DHODH, DHRS1, DHRS4, DHX15, DHX38, DHX40, DIXDC1, DLGAP5, DMAC2L, DMAP1, DMTF1, DNAI7, DNAJB9, DNAJC10, DNAJC12, DNAJC14,
DNAJC17, DNAJC18, DNAJC4, DPAGT1, DPH3, DPM3, DRC2, DSTN, DTD1, DTWD1, DTX3L, DTYMK, DUS2, DUSP12, DUSP19, DYNC2I2, DYNLT5, E2F7, EAF1, ECH1, ECI2, ECT2, EDEM1, EDEM2, EED,
EEF1A2, EEF1AKMT1, EEF1G, EEF2, EIF2AK1, EIF2AK2, EIF2AK4, EIF2S2, EIF3D, EIF3K, EIF3M, EIF5B, EIPR1, ELP2, ELP6, EME2, EML1, ENSA, EPB41L5, EPHA3, EPHA4, EPHX1, ERAL1, ERCC3, ESD,
ESR2, ESRRG, ETFB, ETV4, EXD1, EXOC1, EXOC3, EXOSC3, EXOSC4, EXOSC5, EXOSC7, EXT2, EXTL2, EZH2, FANCI, FARSA, FARSB, FASTK, FBL, FBXL13, FBXL18, FBXL6, FBXL8, FBXL9P, FBXO4,
FBXO9, FCF1, FECH, FEM1C, FGFR1, FILIP1, FIS1, FKBP15, FKTN, FNBP4, FNTB, FOXRED1, FOXS1, FRG1, FRMD4A, FRRS1, FRYL, FUZ, FXN, FYRD1, FZD8, GABPB2, GAK, GALNT11, GALT,
GART, GAS2, GATA5, GATB, GCC1, GCHFR, GDF15, GDF6, GDPD1, GEMIN2, GEMIN6, GGCX, GGPS1, GIN1, GINS3, GLE1, GM2A, GMFB, GMPR2, GMPS, GNAI3, GNG2, GNL3, GOLGA7, GOLIM4,
GPA33, GPAA1, GPATCH3, GPATCH4, GPR107, GPR108, GPR88, GPT2, GPX4, GRB2, GSS, GSTM1, GSTO1, GSTP1, GTF2E1, GTF3C2, GTPBP6, GUCY1A1, GUSB, H2AC21, H4C16, H4C8, HADHA, HADHB, HAND2,
HARS1, HDAC10, HEATR1, HEMK2, HERC1, HIGD2A, HIRA, HLTF, HMBOX1, HMGCL, HNRNPH1, HNRNPLL, HNRNPUL2, HOMER1, HOOK2, HSDL2, HSP90AB1, HTRA1, HTRA2, IDI1, IER5, IFRD2, IFT122, IFT140, IFT56,
IK, IL15, IL15RA, IL17D, IL6, ILF2, IMMT, ING1, INPP5B, INSR, INTS3, IPO11, IPO8, IQGAP3, IRGQ, ISCA2, ITFG2, ITGA1, ITGA2B, IVD, JADE1, JMJD1C, JMJD4, JMJD6, KATNAL2,
KAZALD1, KBTBD12, KBTBD7, KCNAB3, KDM5B, KDM8, KIF15, KLF13, KLF3, KLF6, KLF7, KLHL18, KLHL42, KLHL9, KLRG2, KPTN, KRR1, KYAT3, L3MBTL2, LACTB2, LAP3, LARGE1, LARP4, LARP7, LCORL,
LDAF1, LDB3, LDHA, LDLR, LEO1, LGALS8, LGALS9, LIAS, LIG4, LIN37, LIPT1, LMNA, LRCH1, LRPAP1, LRPPRC, LRRC27, LRRCC1, LSM2, LSM5, LSS, LYAR, LYRM1, LYRM7, MAD1L1, MAD2L1BP,
MAGI1, MAK16, MAN1B1, MAP3K8, MAPK9, MAPKAP1, MAPKAPK3, MAT2B, MBOAT2, MCCC2, MCFD2, MCL1, MCM7, MDC1, MED28, MED31, MED7, MEGF9, METTL17, METTL3, METTL8, MFN1, MGA, MICU1, MIEF2,
MITD1, MIX23, MLLT3, MMACHC, MMS19, MNAT1, MNS1, MOCS2, MOGAT1, MON1A, MON1B, MORN2, MPHOSPH10, MPI, MPV17L, MPZ, MRE11, MRM2, MRM3, MRPL27, MRPL44, MRPL58, MRPS15, MRPS27, MRRF,
MTERF4, MTFMT, MTHFR, MTRF1, MUC3A, MUS81, MXI1, MYBBP1A, MYG1, MYH10, MYL1, MYL4, MYNN, MYO18A, NAA38, NABP1, NADSYN1, NAGK, NAGLU, NAPB, NAPG, NARF, NAT10, NCAPD3, NCOA4,
NDUFA12, NDUFA5, NDUFA7, NDUFAF2, NDUFB8, NDUFC1, NEDD4L, NEK1, NEMF, NEURL2, NFE2L1, NFE2L2, NFS1, NFYB, NICN1, NISCH, NKTR, NME3, NMNAT3, NOCT, NOL6, NOL8, NOLC1, NOSIP, NOVA2,
NQO2, NR2C2, NRM, NSL1, NSMCE1, NSRP1, NSUN4, NSUN5, NUBP2, NUCB1, NUDT14, NUDT19, NUDT5, NUDT6, NUMBL, NXT1, OASL, OAT, OBSL1, OCEL1, OGDH, OGFOD1, OGG1, OPALIN, ORC5,
ORMDL3, OS9, OSGEPL1, OSTF1, OTUD6B, OXA1L, OXR1, OXSM, PA2G4, PACSIN3, PAFAH2, PALB2, PALS2, PARD6A, PARN, PARP2, PARP3, PAX3, PBXIP1, PCDH7, PCID2, PCMTD1, PCMTD2, PDCD2, PDCL,
PDE2A, PDE4B, PDE4DIP, PDIA5, PDSS1, PECR, PEF1, PER1, PEX1, PEX3, PEX7, PFAS, PFDN2, PFDN5, PFKFB2, PFN4, PGGHG, PHF5A, PHKB, PHKG1, PHLDB3, PIGL, PIGQ, PIGX, PIGY,
PIH1D2, PIK3C3, PIM1, PISD, PITRM1, PKD2L2, PKIG, PLEC, PLEKHA2, PLEKHA4, PLEKHA7, PLEKHB1, PLIN3, PLPP3, PM20D2, PMS2, PNKD, PNPLA3, PNPO, PNPT1, POC1A, POLDIP3, POLH, POLI, POLM,
POLR1E, POLR2A, POLR2F, POLR2G, POLR2I, POLR3G, POLR3GL, POLR3H, POMGNT1, PON3, POP1, PPFIA1, PPOX, PPP1R11, PPP1R7, PPP2R5C, PPP6C, PPT1, PRDM9, PRDX2, PRIM1, PRIM2, PRKAB2, PRKCE, PRKCSH,
PRMT1, PRMT2, PRPF38A, PRPF4, PRPF6, PRRC2A, PRSS36, PRX, PSMB5, PSMC5, PSMD7, PSMD8, PSMF1, PSMG3, PTCD1, PTCD3, PTDSS1, PTPN21, PTRH2, PYCR2, PYROXD1, QRICH1, QSOX2, RAB11B, RAB13,
RAB1B, RAB23, RAB27A, RAB30, RAB33B, RABIF, RAD18, RAD51, RAD51C, RAD9B, RAF1, RALGAPA1, RANBP10, RARB, RASA4, RASAL2, RASGRP3, RASL10B, RASL11A, RBBP9, RBM15, RBM19, RBM4, RBM43, RCC1L,
RCL1, RCN2, REXO2, RFC3, RFESD, RFX5, RGS6, RHOF, RILP, RIOK2, RNASEH1, RNASEL, RND1, RND2, RNF122, RNF13, RNF168, RNF185, RO60, RPL26, RPL37A, RPL7L1, RPL9, RPLP2, RPN1,
RPP14, RPP30, RPS3A, RPS6KC1, RPUSD2, RPUSD3, RRAS2, RRM2B, RRP12, RRP15, RRP1B, RSL1D1, RSPH14, RSRC1, RSU1, RTN3, RTN4IP1, RUFY1, RWDD4, SAAL1, SAC3D1, SAMD5, SAMHD1, SARDH, SARS1,
SARS2, SCAF8, SCAMP2, SCAMP3, SCAMP4, SCD5, SCFD2, SCOC, SCPEP1, SCRN2, SDAD1, SDCCAG8, SDHA, SDHAF3, SEC13, SEC22A, SEC24C, SEC61A1, SEC62, SELENOK, SELENOM, SELENOW, SEMA3A, SEMA3G, SENP8,
SERAC1, SERF2, SERINC1, SERINC3, SERPINB9, SESN1, SETD6, SETMAR, SETX, SF3B2, SF3B5, SFXN4, SFXN5, SGF29, SGMS1, SH3YL1, SHMT1, SHPK, SHPRH, SIAE, SIDT1, SIRT6, SKIC8, SLC12A6, SLC12A7,
SLC15A4, SLC16A5, SLC1A4, SLC20A1, SLC25A20, SLC25A26, SLC25A32, SLC25A37, SLC27A1, SLC27A3, SLC29A1, SLC29A3, SLC2A6, SLC2A9, SLC31A1, SLC33A1, SLC35B2, SLC35B3, SLC39A9, SLC3A2, SLC41A1, SLC43A2, SLC46A3, SLC50A1, SLC66A1,
SLC67A2, SLC8A1, SLIRP, SMAP2, SMARCA2, SMC6, SMG6, SMPD1, SMPD2, SMPDL3B, SMYD1, SMYD3, SMYD4, SNAPC1, SNAPC2, SNAPIN, SNRPA, SNUPN, SNX11, SNX16, SNX17, SNX21, SNX27, SORL1, SPAG7,
SPATS1, SPATS2, SPCS3, SPR, SREBF1, SRP14, SRP72, SRPK2, SRPRB, SRR, SRSF11, SRSF3, SRXN1, ST6GALNAC4, STAG1, STAT2, STAT3, STAT6, STEAP2, STK11IP, STK36, STOM, STOML1, STX17, STX8,
STXBP2, SUCLG1, SUFU, SUGP1, SUMF1, SUMO3, SURF1, SYNE1, SYNJ2, TACC3, TAF6L, TAF8, TAPBP, TAS1R1, TASP1, TATDN1, TBC1D13, TBC1D17, TBC1D23, TBCCD1, TBCE, TBL3, TCAM1P, TCF25, TCTN2,
TEX10, TFB1M, TFB2M, TFDP1, TFDP2, TFPT, TGDS, TGOLN2, THTPA, TIFA, TIMM44, TIMM8B, TJP2, TKFC, TM9SF4, TMCO6, TMED10, TMEM101, TMEM109, TMEM11, TMEM115, TMEM116, TMEM128, TMEM135, TMEM14C,
TMEM160, TMEM168, TMEM176A, TMEM183A, TMEM33, TMEM38B, TMEM43, TMEM60, TMEM67, TMEM70, TMEM87A, TMEM9, TMX4, TNFAIP1, TNFRSF12A, TNNT2, TNS2, TOE1, TOMM7, TOP1, TOP1MT, TOP3A, TOP3B, TOR1AIP2, TOR2A,
TPH1, TPMT, TPP1, TPR, TPRKB, TRA2A, TRAF5, TRAP1, TRAPPC2L, TRAPPC6A, TRIM28, TRIM36, TRIM39, TRIM41, TRIM55, TRIM72, TRIOBP, TRMT10A, TRMT10B, TRMT2A, TROAP, TSEN54, TSFM, TSGA10, TSNAXIP1,
TSPAN12, TSPYL5, TSSC4, TTC1, TTC27, TTC32, TTF1, TTF2, TTLL5, TTN, TUBA1C, TUBGCP5, TULP3, TUSC3, TUT1, TWNK, TXNDC17, TXNDC9, TXNL1, TXNRD1, TYK2, TYW2, UBAP1, UBE2D1, UBE2D3,
UBE2L6, UBE2S, UBE4A, UBE4B, UBFD1, UBIAD1, UBP1, UBXN8, UCP2, UNC50, UQCC1, UROD, UROS, USP14, USP39, USP4, USP48, USP8, UTP18, UTP4, UTRN, VCPIP1, VKORC1, VPS33A, VPS41,
VPS4B, VPS50, VPS52, VRK3, WBP1, WDR33, WDR55, WDR6, WDR73, WDR74, WNT10A, WNT11, WRAP53, WRN, WSB2, WWTR1, XRCC6, XRN1, XYLB, YJU2, ZC3H11A, ZC3H12A, ZC3H8, ZCCHC17, ZCCHC9,
ZDHHC17, ZFAT, ZFP1, ZFP14, ZFP28, ZFP90, ZFYVE19, ZKSCAN1, ZMAT5, ZMYM1, ZNF106, ZNF394, ZNHIT2, ZRANB3, ZSCAN21, ZSCAN22, ZSWIM1
